Gene list: ms275
Species: Homo sapiens
Database: Harmonizome dataset GeneRIF Biological Term Annotations
Set type: biological term
Association: gene-biological term associations from literature-supported statements describing functions of genes
Measurement: association by literature curation

Genes (7):
- TNFSF9 (TNF superfamily member 9)
- HDAC1 (histone deacetylase 1)
- HDAC2 (histone deacetylase 2)
- TNFRSF9 (TNF receptor superfamily member 9)
- CFLAR (CASP8 and FADD like apoptosis regulator)
- TNFSF10 (TNF superfamily member 10)
- BIRC5 (baculoviral IAP repeat containing 5)
